DiGeorge Syndrome
Homo sapiens, DisGeNET, all sources

UMLS: C0012236
Class: Disease or Syndrome

Score 0.3 or more (16):
TBX1 COMT CRKL FGF8 DGCR HIRA DGCR6 DGCR2 DGCR8 UFD1 GP1BB ARVCF RREB1 ESS2 SEC24C JMJD1C

Score 0.1 to 0.3 (12):
FOXN1, DOCK1, HOXA3, NDST1, TGFBR2, VEGFA, KAT6A, CHRD, ALDH1A2, PLXND1, DICER1, ZNF366

Score below 0.1, mostly text-mined (83):
CHD7, GSC2, HTC2, PRODH, DGS2, SEPTIN5, SLC25A1, TBX5, ZNF74, CDC45, FBXO7, HTRA2, AFP, ALB, ARSA, BCL2, BCR, BMP4, CD27, CHRNA7, CLTC, MAP3K8, CTNNB1, EDN1, ELN,
EYA1, GATA3, GBA1, IGLC1, IGLC2, IGLC3, IGLC4, IGLC5, IGLC6, IL2, LAMC1, RAC2, RANBP1, ATXN2, SIX1, SLC7A4, SNCA, SULT1E1, TBX3, TJP1, TNF, ZAP70, CDR3, DVL1P1, LZTR1,
PLA2G6, APOL1, CELF2, CIC, DNAJC13, SPECC1L, DGCR5, TCL6, NAAA, CECR2, MED15, GNB1L, NPLOC4, PRDM9, PINK1, POLR2M, C19orf12, SYVN1, SHANK3, DGCR6L, DERL3, RAB39B, LRRK2, CPO, NKX2-6,
GCOM1, FOXI3, BCRP2, MIR132, MIR185, SCZD12, CECR7, MYZAP
